# embryonic heart tube left/right pattern formation

Organism: Canis lupus familiaris
Source: Gene Ontology annotations
Aspect: biological process
Evidence codes: IEA electronic annotation

The pattern specification process that results in the subdivision of the left/right axis of the embryonic heart tube in space to define an area or volume in which specific patterns of cell differentiation will take place.

Genes annotated directly (1):
- CITED2 (Cbp/p300 interacting transactivator with Glu/Asp rich carboxy-terminal domain 2): involved in, IEA

Identifier: GO:0060971
Parent terms: is a left/right pattern formation; part of embryonic heart tube development
